Cuneiform nucleus
Mus musculus, Enrichr library Allen Brain Atlas

Set type: genes expressed above or below the brain average in a brain structure
Resource: http://www.brain-map.org/

Up-regulated or higher (530):
Abca1, Abcc1, Abcc6, Abhd15, Abraxas1, Ache, Acsbg1, Adam20, Adamtsl3, Adgrg6, Adipor1, Adsl, Ahnak, AKR1C3, Aldh1a2, Aldoc, Alkbh6, Ambn, Amigo3, Amn, Ank1, Ankrd44, Ap1m2, Ap1s2, Apln,
Apoc4, Apoh, Aqp2, Arhgap15, Arhgap5, Arhgef40, Arsi, Asb12, Asgr2, Atp6v1g3, Atp8b3, Atpsckmt, Atxn1, Avil, Awat2, B3galt5, Batf, Bend6, Bfsp1, Bmp10, Bmp2, Bnc2, Bpi, Btbd2, Btnl9,
C10ORF82, C11ORF53, C11ORF86, C11ORF94, C12ORF29, C12ORF56, C15ORF39, C15ORF48, C16ORF70, C16ORF93, C19ORF38, C19ORF40, C19ORF45, C19ORF81, C1ORF185, C1qtnf5, C3ar1, C4ORF36, C5ORF63, C6ORF201, C8a, C8g, C9orf72, Ca1, Cad,
Casq2, Catsperg2, Cbfb, Cbln2, Cbln3, Ccdc125, Ccdc126, Ccdc17, Ccdc87, Cd3d, Cd80, Cd84, Cdc7, Cdca5, Cdh16, Cdkl1, Cecr2, Cep290, Cfap184, Cfh, Chat, Cip2a, Cited1, Clec11a, Clpb,
Cnot6, Col18a1, Col1a1, Col4a6, Commd1, Comtd1, Corin, Coxfa4l2, Creb3l1, Crls1, Crybb2, Crygb, Crygd, Crygn, Csf2ra, Gip, Ctdspl, Ctsc, Cxcr5, Cygb, CYP3A7, Cyth3, Cyth4, Dcaf15, Ddx51,
Dhtkd1, Dhx35, Diaph1, Dlg5, Dpys, Drd5, Dtl, Dtwd2, Duox1, Edn2, Ednra, Efcab9, En1, Ephb1, Ergic2, Errfi1, Exd1, Fam120c, Fam151b, Fam3b, Fat1, Fbxl17, Fbxo5, Fcgrt, Fchsd2,
Fcrl1, Fen1, Fermt1, Fhdc1, Fkbp11, Flii, Fndc7, Fntb, Fyttd1, Fzd1, G0s2, Galm, Gata3, Gata4, Gbp2, Gbx2, Gdf10, Gdf3, Gga3, Ggps1, Gimap6, Gin1, Gipc2, Gjd3, Gkap1,
Gkn2, Glb1, Gldn, Glra4, Gng13, Gpr139, Gpr149, Gpr15, Gpr176, Gpr183, Gpr82, Gpsm1, Gramd2a, Grpel2, Gxylt1, Hapln4, Haus6, Hcfc1r1, Hepacam, Hes6, Hjurp, Hk3, Hmgcll1, Hmox1, Hnf1a,
Hnf4g, Hoxa6, Hoxb13, Hoxb8, Hsf4, Hspb3, Htr2c, Hus1, Idi1, Ifna4, Igsf10, Il12a, Il1f10, Il23a, Il24, Il2ra, Il33, Ildr1, Insc, Ints3, Iqcf5, Irx4, Itga2, Itga8, Itpr3,
Kat2b, Kcnab3, Kcnj1, Kcnk18, Kcnk5, Kcnmb2, Kctd19, Kctd4, KIAA0391, KIAA1751, KIF4A, Kitl, Klhdc7a, Klk10, Kremen2, Krt14, Krt16, L3mbtl4, Nrl, Leng1, Lif, Lilrb4a, Lmln, LOC100505767, LOC390937,
Lpcat1, Lpcat2, Lrrc10, Lrrc24, Lrrc3c, Lrrc61, Lrriq4, Lrrtm2, Lsm2, Lvrn, Ly6g6d, Lyg1, Lypd6b, Mab21l1, Mad2l1bp, Mageb5, Magee2, Map3k15, Mapkapk3, Mapkbp1, Mecom, Mecp2, Med1, Mef2a, Megf11,
Metrn, Mfng, Mgat4c, Mgp, Mill2, Mmp10, Mmp13, Mmp20, Mmp27, Mogs, Mpl, Mrc2, Mtnr1b, Myl9, Myo1f, Nek2, Nek3, Nemp1, Neurod4, Neurog1, Nfatc2, Nfkbib, Nhej1, Nid1, Nid2,
Ninl, Nipal1, Nkain3, Nod1, Npas1, Npb, Nphs1, Npr1, Nr0b2, Nr2e1, Nr2e3, Nsd2, Nsmaf, Nt5c2, Ntn1, Nup35, Nup42, Nxt2, Ogg1, Oprd1, Or13d1, Or4b1, Or51d1, Or8i2, Osbpl1a,
Otud6a, Paip2b, Paqr8, Parp10, Pax5, Pbk, Pcca, PCDHGB3, Pdcd2l, Pdcl2, Pdcl3, Pdss2, Peds1, Pf4, Pfkfb1, Pfn4, Pheta2, Phf8, Phtf1, Pign, Pik3r3, Plag1, Plce1, Plch1, Plcxd3,
Plekha8, Plin5, Plxdc1, Plxna1, Pnck, Pnkd, Pnlip, Pnma3, Polg2, Pou4f2, Ppil4, Ppl, Pramel13, Prdx4, Prkag3, Prr16, Ptger2, Pth2r, Ptprm, Ptpru, Ptx3, Qtrt2, Rbm39, Recql, REG1B,
Rel, Rfesd, Rgs9bp, Rhbdl2, Rhoh, Ripor3, Rnase11, Rnase12, Rnf111, Rpain, Rpe65, Rpp25, Rpp30, Rps18, Rps20, RPS4Y1, Rras, Rtkn2, Ruvbl2, Rwdd2a, Rwdd4a, S100a13, S100a14, S100a9, Sars2,
Scamp1, Scrt1, Sema3f, Sema6a, Sema7a, Senp8, Spic, Serpinh1, Setd4, Setx, Sgo1, Sh3bp2, Shbg, Shmt2, Shroom4, Sirt1, Six6, Slain2, Slc16a3, Slc22a4, Slc25a45, Slc26a11, Slc29a2, Slc37a4, Slc38a2,
Slc45a4, Slc47a1, Slc4a9, Slc6a12, Slc6a20b, Slc7a6, SLCO1B3, SLFN12L, Smpdl3b, Snapc5, Sox14, Spag11b, Spag6, Spem1, Spint1, Spint4, Stbd1, Stk24, Stk31, Stk33, Sun3, Sycp1, Tacr2, TAS2R4, TAS2R60,
Tbkbp1, Me1, Tcf7l1, Tcf7l2, Terf2ip, Tex13b, Tfcp2l1, Th, Tifa, Tll1, Tlr3, Tmem102, Tmem129, Tmem19, Tmem212, Tmem86b, Tmprss11d, Trim39, Trim8, Trit1, Trpv6, Tsen15, Tsks, Tspan6, Ttll10,
Ttn, Tuft1, Txndc8, Txnrd1, Tyrp1, Ube2l6, Ube2u, Ube3d, Ucp1, Ufsp2, Ugt2a2, Unc13c, Unc45b, Upk2, Upp1, Usp6nl, Vamp1, Vamp4, Vegfb, Vgll1, Virma, Vps4b, Vsig10l, Vsx1, Washc4,
Wbp2nl, Wdfy2, Wnt3a, Wnt5b, Wrn, Wt1, Xaf1, Yars2, Zcchc2, Zdhhc12, Zfhx4, Zfp2, Zfp30, Zfp526, Zfp553, Zfp580, Zfp592, Zfp638, Zfp667, Zfp711, Zfp90, Zic3, Zik1, ZNF189, ZNF226,
ZNF449, ZNF469, ZNF627, ZNF726, ZNF778

Down-regulated or lower (526):
Abhd12b, Abhd5, Acmsd, Acsl4, Acss3, Actn4, Acvr1c, Adam19, Adamts18, Adamts6, Adi1, Agpat2, Ak4, Akr1b1, Akr1b10, Alg3, Alg9, Alkbh1, Alkbh8, Alpk3, Als2, Ankmy2, Ankrd22, Anxa13, Ap3b1,
Arf6, Arg1, Arhgap30, Arhgef16, Arid5a, Arl15, Arl4a, Arl5b, Armc10, Arpc1a, Arpc5, Arr3, Arx, Asb15, Ascl2, Atp11b, Atp1b4, Atp6v0a4, Axin2, Azin1, B3galnt1, B3gnt7, Bag4, Barx2, Bcorl1,
Bend3, Bhmt, Bicc1, Bpifb1, Bpifc, Brd3, Brip1, Brpf3, Bsx, Btg3, Btk, Bysl, C10ORF62, C11ORF24, C11ORF70, C12ORF60, C14ORF180, C14ORF79, C17ORF50, C17ORF80, C17ORF98, C19ORF43, C19ORF47, C19ORF57, C1d,
C1qtnf7, C20ORF141, C20ORF173, C22ORF23, C2ORF50, C2ORF57, C2ORF82, C2ORF88, C4ORF17, C4ORF22, C5ORF30, C6ORF15, C9ORF131, C9ORF40, Cacnb1, Cacng4, Carm1, Casp8ap2, Ccdc117, Ccdc134, Ccdc182, Ccn4, Ccnb1, Ccnj, Ccs,
Cd109, Cd300lg, Cd86, Cd96, Cdc14b, Cdc42ep5, Cenph, Cetn3, Cfb, Cfd, Chek1, Ciao3, Cimap1a, Cinp, Cish, Cldn6, Clec12a, Clpx, Cmpk1, Cnga4, Cnmd, Cnot1, Cnot6l, Cnot8, Col22a1,
Col2a1, Col6a6, Cox16, Cpa3, Crim1, Cryba4, Ctsk, Ctxn2, Cxcr1, Cxcr4, Cyb5r4, Cyp17a1, Cyp1a1, CYP3A5, Cyyr1, DAZ2, Ddah2, Deptor, Dera, Dgkg, Dlgap5, Dmbt1, Dnaja4, Dnase2a, Dnmt3l,
Dph3, Dpyd, Ebf1, Ebpl, Eddm3b, Efcab7, Efl1, Egr4, Eid2b, Eif2s1, Eif4ebp3, Elmo3, Elof1, Eno4, Entpd5, Entrep1, Epcam, Eps8l1, Erap1, Erp29, Esr2, Exoc7, Fabp3, Fabp5, Fam53a,
Fam53c, Fancg, Fank1, Fars2, Fbxl19, Fbxl6, Fcer2a, Fcf1, Fcgr2b, Fezf1, Fgf15, Fgl1, Fhad1, Fhl5, Filip1, Fjx1, Fosl1, Foxd1, Foxd4, Fxyd1, G6pc1, Gabpb2, Gabrg3, Galc, Galnt7,
Gas2l1, Gas2l3, Gask1a, Gemin4, Gemin5, Gfral, Ghrl, Gimap8, Gja8, Glce, Gli1, Gp6, Gprasp3, Greb1l, Grhl1, Gsto2, Gtf2h1, Gtf3c5, H2ac15, Hacd4, Hao2, Haus1, Hgd, Hgfac, Hmgb4,
Hoxb6, Hrh1, Hscb, Hsd17b10, Hsf2, Hspa13, Htr2b, Htr3a, Ifit1, Igsf1, Il2rb, Il5, Il6ra, Ilkap, Inhbc, Iqce, Irf4, ISY1-RAB43, Izumo1r, Jam2, Jmjd4, Jpt1, Kcnmb4, KIAA1804, Klhl15,
Klhl3, Kmt5c, Krt17, Krt84, Larp1, Lclat1, Lctl, Lefty2, Lemd3, Lep, Lgals12, LGALS9B, Lig4, Lin9, Lmo7, LOC100130301, LOC102288414, LOC102723899, Loxl1, Lrch2, Lrp10, Lrrc55, Lrrc8a, Lrrc8d, Ly6g5b,
Ly6g6c, Lyg2, Lypd3, Maco1, Mageb1, Mark4, Marveld2, Matn2, Mb, Mc3r, Mcm3, Mcm4, Med27, Mettl22, Mgst1, Mier2, Mmp11, Mgat1, Morc4, Morn3, Morn4, Mov10l1, Mpg, Mpzl2, Mr1,
Mrm2, Mrps23, Mrps31, Msl1, Mthfr, Mtx2, Mxd3, Naa16, Nagk, Nck2, Ndst1, Ndst2, Ndufa7, Neurl2, Nfe2, Nfu1, Nin, Nkain2, Nlrp5, Nop16, Nos2, Npbwr1, Nr1h4, Nr2f1, Nrarp,
Nsun6, Nubpl, Nucb2, Nudt6, Nuf2, Nxn, Obscn, Olfml1, OR1S1, Or2t1, OR4C45, Or9q1, Osgin1, Otor, P2rx2, Paics, Pard3, Pcgf1, Pdc, Pdia2, Peli1, Pex11a, Pgap1, Pgm2, Phf2,
Phf21b, Phf7, Phospho2, Pigw, Pkd1l2, Pkhd1, Pkn2, Plac1, Plac8, Pmepa1, Pnpla2, Poc1a, Poglut2, Ppil1, Ppm1m, Ppp1ca, Ppp1r2, Ppwd1, Prdx6, Prf1, Prkab1, Proc, Prpf3, Prr14, Prr5,
Prrx1, Psmd8, Psmg3, Ptgs2, Pts, Pwp1, Pyroxd2, Ramp2, Rapsn, Rassf7, Rc3h1, REG1A, Rest, Retreg1, Rfx3, Riox2, Rmnd5b, Rnase13, Rnf121, Rnf2, Rpl18a, Rpp40, RSPH3, Rtn4rl1, Scn10a,
Sdk2, Sec16a, Sec24d, Sec63, Selenon, Serpinb12, Sft2d2, Sfxn2, Sgip1, Sh3rf3, Shmt1, Sit1, Slc10a1, Slc15a3, Rfc1, Slc25a32, Slc25a35, Slc26a2, Slc35b3, Sat2, Slc44a3, Slc4a1, Slc5a8, Slc5a9, Slc75a1,
Lat2, Slfnl1, Slpi, Sltm, Smtnl2, Socs3, Spast, Spata24, Spata7, Spcs2, Spmap2l, Srbd1, Srebf1, Srpx, Sspn, Sspo, Stom, Strc, Surf4, Surf6, Taar5, Taar6, Tab2, Taf12, Taf6,
Tap2, Tapbpl, Tarm1, Tbck, Tead4, Tent5b, Tex22, Tfr2, Tgfbr2, Tgm5, Thnsl2, Tlr9, Tm7sf2, Tmc2, Tmem171, Tmem209, Tmem237, Tmem240, Tmem247, Tmem53, Tmlhe, Tnfaip8l1, Tnfsf15, Tram2, Trappc5,
Trhde, Trib3, Trpm1, Trpc7, Trpv2, Tsen34, Tspan33, Tssk3, Tssk4, Ttc12, TTC30A, Ttl, Twf2, Txndc11, Ubqlnl, Ucp2, Ufsp1, Ulbp1, Utp25, Vasn, Vkorc1, Vma22, Vps16, Vps26a, Vps4a,
Vps54, Wdr27, Wdr86, Wnt16, Xirp2, Xkr9, Xpc, Xrra1, Yap1, Ybx1, Ypel1, Ythdc1, Zdhhc22, Zdhhc5, Zdhhc6, Zfp3, Zfp42, Zfp474, Zfp691, Zfp786, Zfp865, Zfp879, Zhx1, ZNF180, ZNF616,
Zxdc
